Relations of Homo sapiens H2AC14 in curated interaction databases, through Pathway Commons

H2AC14 interacts with AAR2 (BioGRID) [PMID 28515276]; ACTB (BioGRID) [PMID 35271311]; ARIH1 (BioGRID) [PMID 35831314]; ATL3 (BioGRID) [PMID 35831314]; BCLAF1 (BioGRID) [PMID 35831314]; BRD4 (BioGRID) [PMID 31239290]; CAND1 (BioGRID) [PMID 21145461]; CAVIN1 (BioGRID) [PMID 35831314]; CAVIN2 (BioGRID) [PMID 35831314]; CBL (BioGRID) [PMID 36470425]; CC2D1A (BioGRID) [PMID 35831314]; CEP290 (IntAct/BioGRID) [PMID 30021884]; CFTR (IntAct) [PMID 36012204]; COPS5 (BioGRID) [PMID 21145461]; CPAMD8 (IntAct/BioGRID) [PMID 30021884]; CTPS1 (IntAct/BioGRID) [PMID 30021884]; CUL1 (BioGRID) [PMID 21145461]; CUL4A (BioGRID) [PMID 21145461]; CUL4B (BioGRID) [PMID 21145461]; CUL5 (BioGRID) [PMID 21145461]; DDX3X (IntAct) [PMID 22810585]; DERL1 (BioGRID) [PMID 28137758]; DMXL1 (IntAct/BioGRID) [PMID 30021884]; DNAJC21 (BioGRID) [PMID 35271311]; E2F1 (BIND) [PMID 12808131].
H2AC14 interacts with EFTUD2 (BioGRID) [PMID 28515276]; ELK4 (IntAct/BioGRID) [PMID 31980649]; ESR1 (IntAct/BioGRID) [PMID 31527615]; FANCD2 (BioGRID) [PMID 31180492]; H1-0 (IntAct/BioGRID) [PMID 30021884, 35271311]; H1-1 (IntAct/BioGRID) [PMID 30021884]; H1-10 (IntAct/BioGRID) [PMID 30021884]; H1-2 (IntAct/BioGRID) [PMID 30021884]; H2BC14 (IntAct/BioGRID) [PMID 30021884]; H2BC20P (IntAct/BioGRID) [PMID 30021884]; H2BC21 (IntAct/BioGRID) [PMID 30021884, 35271311]; H2BC9 (IntAct/BioGRID) [PMID 30021884]; H3-4 (IntAct/BioGRID) [PMID 30021884]; H3-7 (BioGRID) [PMID 30021884]; H3C13 (IntAct) [PMID 30021884]; H3C14 (IntAct) [PMID 30021884]; H3C15 (IntAct) [PMID 30021884]; H4C1 (IntAct/BioGRID) [PMID 30021884]; H4C11 (IntAct/BioGRID) [PMID 30021884]; H4C12 (IntAct/BioGRID) [PMID 30021884]; H4C13 (IntAct/BioGRID) [PMID 30021884]; H4C14 (IntAct/BioGRID) [PMID 30021884]; H4C15 (IntAct/BioGRID) [PMID 30021884]; H4C16 (IntAct/BioGRID) [PMID 30021884]; H4C2 (IntAct/BioGRID) [PMID 30021884].
H2AC14 interacts with H4C3 (IntAct/BioGRID) [PMID 30021884]; H4C4 (IntAct/BioGRID) [PMID 30021884]; H4C5 (IntAct/BioGRID) [PMID 30021884]; H4C6 (IntAct/BioGRID) [PMID 30021884]; H4C8 (IntAct/BioGRID) [PMID 30021884]; H4C9 (IntAct/BioGRID) [PMID 30021884]; HEXIM1 (BioGRID) [PMID 29845934]; HMGA2 (BioGRID) [PMID 36835656]; HNRNPD (BioGRID) [PMID 26318153]; HSF1 (BioGRID) [PMID 35271311]; HULC (BioGRID) [PMID 32572027]; ING4 (IntAct) [PMID 26496610]; JPH2 (IntAct/BioGRID) [PMID 30021884]; KCND3 (IntAct/BioGRID) [PMID 30021884]; KPNA4 (IntAct) [PMID 22810585]; LARP7 (BioGRID) [PMID 29845934]; LATS1 (BioGRID) [PMID 35941108]; LGALS9 (BioGRID) [PMID 31995728]; LIN28A (IntAct) [PMID 34816099]; LMNB1 (BioGRID) [PMID 35271311]; LUC7L3 (BioGRID) [PMID 35831314]; MAP1B (BioGRID) [PMID 35831314]; MAP4K4 (BioGRID) [PMID 35271311]; MAPRE1 (BioGRID) [PMID 35271311]; MAPT (IntAct) [PMID 35063084].
H2AC14 interacts with MAX (BIND) [PMID 12808131]; MCM2 (BioGRID) [PMID 25963833]; MCM5 (BioGRID) [PMID 25963833]; MED10 (BioGRID) [PMID 35271311]; MED25 (BioGRID) [PMID 35271311]; MED27 (BioGRID) [PMID 35271311]; MEPCE (BioGRID) [PMID 29845934]; MKI67 (BioGRID) [PMID 35271311]; MRPS31 (BioGRID) [PMID 35831314]; MRPS33 (BioGRID) [PMID 35831314]; MSH6 (BioGRID) [PMID 35271311]; MYC (BIND) [PMID 12808131]; MYO1E (BioGRID) [PMID 35271311, 35831314]; NCK1 (BioGRID) [PMID 35271311]; NECAP1 (BioGRID) [PMID 35271311]; NEDD8 (BioGRID) [PMID 21145461]; NEK4 (IntAct/BioGRID) [PMID 25798074]; NR3C1 (BioGRID) [PMID 35124280]; NUMA1 (BioGRID) [PMID 35271311]; PARP1 (BioGRID) [PMID 35271311]; PHAX (BioGRID) [PMID 35831314]; PINK1 (BioGRID) [PMID 31300519]; PKMYT1 (BioGRID) [PMID 35271311]; PRKCB (IntAct/BioGRID) [PMID 31980649]; PRPF8 (BioGRID) [PMID 28515276].
H2AC14 interacts with PTDSS2 (BioGRID) [PMID 35271311]; PTMA (HPRD) [PMID 8814229]; RANBP9 (BioGRID) [PMID 34383978]; REST (BioGRID) [PMID 27976729]; RPS6 (BioGRID) [PMID 35831314]; SPOP (BioGRID) [PMID 32905556]; SSRP1 (BioGRID) [PMID 35271311]; STIP1 (BioGRID) [PMID 33239621]; TAF1 (BIND) [PMID 12808131]; TAOK2 (BioGRID) [PMID 35271311]; TEX101 (IntAct/BioGRID) [PMID 30097533]; THRAP3 (BioGRID) [PMID 35831314]; TMEM192 (BioGRID) [PMID 33545068]; TOP1 (BioGRID) [PMID 35271311]; TOP2A (BioGRID) [PMID 35271311]; TP53 (BioGRID) [PMID 32807901, 34795231]; TRIM31 (BioGRID) [PMID 34650049]; TRIM67 (BioGRID) [PMID 36215168]; TRMT10C (BioGRID) [PMID 35831314]; U2SURP (BioGRID) [PMID 35831314]; USP9X (BioGRID) [PMID 35831314]; VAPA (BioGRID) [PMID 35271311]; VIRMA (BioGRID) [PMID 29507755]; VRK1 (BioGRID) [PMID 28927264, 35271311]; VRK3 (BioGRID) [PMID 28927264].
H2AC14 interacts with WWP2 (BioGRID) [PMID 31048545].